Organism: Homo sapiens
Source: GeneSigDB
Tissue: Ovarian
Study organism: Human
Platform: affy_U133Plus2
Source paper: PMID 17254359, AddFile11

Genes (119):
AC005013.1 ADNP AMDHD1 ANAPC13 AQP3 ARFGAP3 ATMIN B2M BEX5 BLVRA C11orf58 C3orf52 CAP1 CAV1 CCT4 CEBPB CERK CHST4 CLN5 CNKSR3 CNOT1 COQ5 CPVL CRIM1 CST6
CXCL6 CYB5A DDX47 DIPK1A DIRAS3 DTNA EFEMP1 EIF4ENIF1 ELP1 EPB41L4B FHL1 FLNB FSTL1 FUCA1 FZD8 GABARAPL1 GALNT12 GATM GEM GLO1 GOLM1 GPR176 GPRASP2 GZF1 HELQ
HNRNPA1 HPS5 HSPA2 IER5 ISOC1 ITGAV KATNA1 KLF4 LEPROT LGALS3 LHX2 LRRN4 MALSU1 MIMS2 MRPL57 MYL12B MYRF NCOA4 NRBF2 NT5E OAT PAAF1 PEX2 PLBD1 PLIN2
PODXL PRDM4 PRKRA PROCR PSMB1 PSMC1 RAB31 RABGEF1 RALB RETSAT RNF130 RNF20 RPS23 RRAGC SALL2 SDC2 SECISBP2 SLC31A2 SLC7A7 SMOC2 SNCA SOD1 SPANXA1 SPOCK2 SQOR
STX8 TACC1 TCP1 TM9SF1 TMEM70 TOB1 TRAF5 TRIM6 TSC22D3 UAP1 UBE2D3 UTP6 WT1 ZBTB38 ZFP28 ZMYM6 ZNF185 ZNF274 ZNF398

Signature: Ovarian_Menendez07_148genes_5-aza-dCtreatment
Additional File 1. Overlap between genes displaying a significant (p < 0.01) changes of expression in OVCAR-3 after 5-aza-dC treatment and genes down-regulated in ovarian cancer tissue samples. Fold change in gene expression is shown for 5-aza-dC treated 
